microRNA set: GCGGGGA
Species: Homo sapiens
Database: miEAA, miRBase Seed family mature

microRNAs (2):
hsa-miR-4706 hsa-miR-4749-5p
